microRNA set: Dmrt1
Species: Mus musculus
Database: miEAA, TransmiR Transcription factors precursor

microRNAs (55):
- mmu-let-7a-1
- mmu-let-7a-2
- mmu-let-7f-1
- mmu-mir-100
- mmu-mir-101c
- mmu-mir-12187
- mmu-mir-12201
- mmu-mir-125b-1
- mmu-mir-1893
- mmu-mir-1898
- mmu-mir-1931
- mmu-mir-202
- mmu-mir-203
- mmu-mir-26b
- mmu-mir-28a
- mmu-mir-3058
- mmu-mir-3094
- mmu-mir-378b
- mmu-mir-489
- mmu-mir-5101
- mmu-mir-5114
- mmu-mir-5123
- mmu-mir-5127
- mmu-mir-5134
- mmu-mir-6236
- mmu-mir-6368
- mmu-mir-6418
- mmu-mir-6419
- mmu-mir-653
- mmu-mir-6541
- mmu-mir-678
- mmu-mir-6927
- mmu-mir-6940
- mmu-mir-6944
- mmu-mir-6965
- mmu-mir-6973a
- mmu-mir-6975
- mmu-mir-6976
- mmu-mir-6977
- mmu-mir-6999
- mmu-mir-7004
- mmu-mir-701
- mmu-mir-7023
- mmu-mir-704
- mmu-mir-7046
- mmu-mir-7053
- mmu-mir-7116
- mmu-mir-7578
- mmu-mir-7651
- mmu-mir-7659
- mmu-mir-7671
- mmu-mir-7686
- mmu-mir-8094
- mmu-mir-8108
- mmu-mir-8115
